Organism: Mus musculus
Source: Gene Ontology annotations
Aspect: molecular function
Evidence codes: IGI genetic interaction; IMP mutant phenotype

Genes annotated directly (2):
- F2rl2: enables, IGI with F2 (part of G protein-coupled receptor signaling pathway; occurs in type B pancreatic cell) PMID:26742564
- F2rl1: enables, IMP (part of G protein-coupled receptor signaling pathway; part of biological regulation; occurs in type B pancreatic cell) PMID:17992256

Further genes annotated to more specific terms (2):
F2rl3, F2r

GO term: proteinase-activated receptor activity
A G protein-coupled receptor activity that is activated by cleavage by a serine protease, exposing a tethered ligand corresponding to the new N-terminus, which binds to the receptor and activates it.
Identifier: GO:0001648
Synonyms: protease-activated receptor activity; proteinase activated receptor activity
Parent terms: is a G protein-coupled peptide receptor activity
Child terms with annotated genes: thrombin-activated receptor activity (4)
